lichen disease
Homo sapiens, Harmonizome dataset DISEASES Text-mining Gene-Disease Association Evidence Scores

Set type: disease
Association: gene-disease associations from automated text-mining of biomedical literature
Measurement: association by text-mining

Genes (196):
COL17A1, LPP, CD4, TCHHL1, ICAM1, CD79A, PPL, CXCR3, CXCL9, DSG1, IVL, COL7A1, TP53, GZMB, FLG, MX1, RPRD1B, CD68, CXCL11, DSP, A2ML1, CMKLR1, CDSN, CLEC4C, CXCL10,
SNRPA1, PRF1, TNF, LORICRIN, PCNA, DSC1, FOXP3, TLR2, IFNA1, FLG2, ITGAL, IKBKG, EVPL, EMCN, KRT10, TIA1, DSG3, TNFRSF1B, DEFB4A, SCGB2A2, IL2, RAB12, LPIN3, IL4, HLA-DRB1,
CMA1, IL6, IFNK, ITGA6, CD58, VCAM1, PABPN1, FASLG, TAC1, IL1A, HSPA4, FN1, RORC, CASP3, FMN1, CCL5, ACP3, KRT14, GP6, HSPD1, BAX, KRT15, XYLT2, GP5, TLR1,
CABIN1, LYZ, KRT2, ITGA9, CD69, CD80, B3GAT1, KIR3DL2, CERT1, DEFB103A, CCR5, NCAM1, TXNL4B, S100A9, NRG2, KRT16, RARRES2, CCR6, MMP9, TLR4, FGF7, DEFB103B, IL2RA, RIPK1, MLANA,
MMP1, TNC, C3, OAZ1, PMEL, BATF2, CYP2D7, CKS1B, HSPB7, SELE, KRT13, OAT, CYP2D6, TGFB1, IFNA2, IFI27, IFNL2, ITGAM, PHYH, BCL2, TTC34, CD34, NNAT, SCARB2, CASP2,
AMY1C, AMY1B, AMY1A, PTGS2, COL14A1, MMP28, CD36, ALPP, MIR26B, MMP19, POU3F2, MIR27B, TNFRSF18, ANKK1, BPIFA1, NPS, GATA3, PPT2, ITGA2, BLMH, CSF2, FUT7, HECA, MMP2, SCARB1,
CXCL1, CASP14, ITGB2, CDKN2A, ALPG, PEG3, ALPL, G6PD, SEBOX, CD209, HOPX, DUSP1, ZBTB48, MMP3, CXCL8, IL17A, RAD21, PDCD1LG2, COX5A, MMP7, ELF3, ACE, CD40, HLA-DRB4, DDIT4,
MIR137, DST, ZDHHC23, EGFR, LAMP3, LARS1, CD44, SAT1, AP1M2, HVCN1, TIRAP, DSC2, ERBB2, HSPG2, HLA-DRB5, KLK5, MIR93, ELP1, IFNL1, ATP6V0A2, RET
